ERVK-19 (Homo sapiens): relations recorded in curated interaction databases

ERVK-19 interacts with PYCARD (IntAct) [PMID 24407287]; RUVBL1 (IntAct) [PMID 16230350]; RUVBL2 (IntAct) [PMID 16230350]; SERPINH1 (IntAct/BioGRID) [PMID 30021884].